prospective hippocampal fissure
Mus musculus, Alliance of Genome Resources curated wild-type expression

Identifier: EMAPA:36470
Parent terms: part of telencephalon
Aspect: anatomical structure

Genes expressed here (3):
- Calb2 (calbindin 2): (TS23, immunohistochemistry) PMID:15525772
- Reln (reelin): (TS23, immunohistochemistry) PMID:15525772
- Trp73 (transformation related protein 73): (TS23, immunohistochemistry) PMID:15525772
